# CHIR99021

Organism: Homo sapiens
Source: DSigDB
Evidence: kinase inhibitor profiling, Roche panel

Targets (2):
- GSK3B (glycogen synthase kinase 3 beta): Ki 3.98107 nM
- GSK3A (glycogen synthase kinase 3 alpha): Ki 10.0 nM
